CD8+ T cell, Plasma
Homo sapiens, CellMarker 2.0

Cell Ontology: CL:0000625
Papers: Autoantibody-positive healthy individuals with lower lupus risk display a unique immune endotype. The Journal of allergy and clinical immunology 2020 (PMID 32446964)
Tissue: Plasma
Condition: normal

Marker genes (2):
- CD3: experiment (PMID 32446964)
- CD8A (CD8 subunit alpha): reported as CD8; experiment (PMID 32446964)
